establishment of spindle localization
Candida albicans SC5314, Gene Ontology annotations

The directed movement of the spindle to a specific location in the cell.

Identifier: GO:0051293
Synonyms: establishment of spindle localisation; spindle positioning
Parent terms: is a microtubule cytoskeleton organization; is a establishment of localization in cell; is a spindle localization; is a establishment of organelle localization
Child terms with annotated genes: establishment of mitotic spindle localization (5); establishment of spindle orientation (3)
Aspect: biological process
Evidence codes: IBA biological aspect of ancestor

Genes annotated directly (1):
- KAR9 (Kar9p): involved in, IBA

Further genes annotated to more specific terms (5):
- CAALFM_C407080CA (uncharacterized protein)
- CAALFM_CR01070WA (uncharacterized protein)
- CAALFM_CR07220CA (uncharacterized protein)
- DYN1 (dynein heavy chain)
- NIP100 (Nip100p)
